cell cycle comprising mitosis without cytokinesis
Homo sapiens, Gene Ontology annotations

A mitotic cell cycle in which mitosis is completed but cytokinesis does not occur, resulting in a cell containing multiple nuclei each with a chromosomal complement of the original ploidy (usually 2N).

Identifier: GO:0033301
Parent terms: is a mitotic cell cycle
Aspect: biological process
Evidence codes: IEA electronic annotation; ISS sequence or structural similarity

Genes annotated directly (1):
- E2F8 (E2F transcription factor 8): involved in, ISS; IEA
